dendriole
Bos taurus, Gene Ontology annotations

Small dendrites that makes up a brush structure found as the terminal specialization of a dendrite of a unipolar brush cell (UBC).

Identifier: GO:0044293
Parent terms: is a dendrite terminus
Aspect: cellular component
Evidence codes: IEA electronic annotation; ISS sequence or structural similarity

Genes annotated directly (1):
- CALB2 (calbindin 2): located in, IEA; ISS
